Organism: Danio rerio
Source: Gene Ontology annotations
Aspect: cellular component
Further genes annotated only to more specific terms: 446
Evidence codes: IEA electronic annotation

Genes annotated directly (1):
- cct8 (chaperonin containing TCP1, subunit 8 (theta)): part of, IEA

GO term: intracellular protein-containing complex
A protein-containing complex located intracellularly.
Identifier: GO:0140535
Parent terms: is a protein-containing complex
Child terms with annotated genes: ubiquitin ligase complex (166); proteasome complex (13); cytosolic tRNA wobble base thiouridylase complex (1); proteasome core complex (6); cAMP-dependent protein kinase complex (7); calcineurin complex (5); protein kinase CK2 complex (3); aminoacyl-tRNA synthetase multienzyme complex (4); TRAPP complex (8); CCR4-NOT complex (10); CCR4-NOT core complex (5); beta-catenin destruction complex (7); RNA polymerase complex (41); glutamyl-tRNA(Gln) amidotransferase complex (2); BLOC complex (11); protein acetyltransferase complex (55); ubiquitin conjugating enzyme complex (3); mannosyltransferase complex (3); nucleotide-activated protein kinase complex (6); guanyl-nucleotide exchange factor complex (17); ribonuclease H2 complex (1); CBM complex (2); Bcl3-Bcl10 complex (1); I-kappaB/NF-kappaB complex (1); elongator holoenzyme complex (6); RNA cap binding complex (8); aryl hydrocarbon receptor complex (5); Hedgehog signaling complex (2); TOR complex (9); DNA polymerase complex (12); DBIRD complex (1); methionine adenosyltransferase complex (1); nonhomologous end joining complex (3); CRD-mediated mRNA stability complex (1); tRNA-splicing ligase complex (6); cytosolic [4Fe-4S] assembly targeting complex (3); ciliary transition fiber (2); BORC complex (6); protein folding chaperone complex (3); centriolar subdistal appendage (1); endonuclease complex (20)
